hypericin
Homo sapiens, DSigDB

Evidence: PubChem bioassay activity

Targets (12):
- EHMT2 (euchromatic histone lysine methyltransferase 2): Potency 8.9125 uM
- RGS12 (regulator of G protein signaling 12)
- MAPT (microtubule associated protein tau): Potency 14.1254 uM
- POLK (DNA polymerase kappa): Potency 7.9433 uM; Potency 10.0 uM
- EZH2 (enhancer of zeste 2 polycomb repressive complex 2 subunit)
- TDP1 (tyrosyl-DNA phosphodiesterase 1): Potency 8.1995 uM; Potency 16.3601 uM
- GNAI1 (G protein subunit alpha i1)
- KAT2A (lysine acetyltransferase 2A): Potency 17.7828 uM
- HPGD (15-hydroxyprostaglandin dehydrogenase): Potency 8.9125 uM
- BLM (BLM RecQ like helicase): Potency 19.9526 uM
- RNASEH1 (ribonuclease H1)
- THRB (thyroid hormone receptor beta): Potency 1.7783 uM; Potency 12.5893 uM; Potency 14.1254 uM
